Gene list: PMC4304173-12920 2014 63 MOESM2 ESM.pdf-2-NR2F2-AS1 NR2F2
Species: Homo sapiens
Database: Enrichr library Rummagene transcription factors
Study: PMC4304173
Set type: gene sets mined from supplementary tables of open-access papers
Resource: https://rummagene.com/

Genes (41):
OLFM4, OPHN1, OR10A2, OR10A4, OR10A5, OTUD6B, P2RY13, PDE6C, PF4, PF4V1, PIF1, PPBP, PPP1R3B, PRF1, PTGS2, PTPN12, PTPRO, RHOBTB1, RPS12, RUNX1, S100A8, S100A9, SCGB3A2, SLC35D4, SLFNL1,
SLITRK6, SMOX, SOD1, SON, SOSTDC1, SPATA1, SPINK2, SPINK7, SPRR4, SPSB4, SPTLC3, ST18, TAL1, TEK, TERT, TMEFF2
